Gene list: Radiculopathy
Species: Homo sapiens
Database: Harmonizome dataset DisGeNET Gene-Disease Associations
Link: https://www.disgenet.org/browser/0/1/0/C0700594
Set type: disease
Association: gene-disease associations curated from genetic association studies
Measurement: genetic association by data aggregation from genome-wide association and other genetic association studies

Genes (24):
- AMH (anti-Mullerian hormone)
- APRT (adenine phosphoribosyltransferase)
- AQP4 (aquaporin 4)
- AVPR2 (arginine vasopressin receptor 2)
- CSF2 (colony stimulating factor 2)
- CTSL (cathepsin L)
- ERBB4 (erb-b2 receptor tyrosine kinase 4)
- FN1 (fibronectin 1)
- GAP43 (growth associated protein 43)
- GDF6 (growth differentiation factor 6)
- KLK8 (kallikrein related peptidase 8)
- LAMC2 (laminin subunit gamma 2)
- LBP (lipopolysaccharide binding protein)
- LEP (leptin)
- MFAP1 (microfibril associated protein 1)
- MTOR (mechanistic target of rapamycin kinase)
- NGF (nerve growth factor)
- NLN (neurolysin)
- NLRP3 (NLR family pyrin domain containing 3)
- PDE2A (phosphodiesterase 2A)
- PDGFC (platelet derived growth factor C)
- SPP1 (secreted phosphoprotein 1)
- TAC1 (tachykinin precursor 1)
- TNF (tumor necrosis factor)
